Set: DNA polymerase binding (GO:0070182)
Species: Caenorhabditis elegans
Database: WormEnrichr library GO Molecular Function AutoRIF
Set type: genes linked to the term through PubMed papers that mention both

Genes (61):
gst-4, msp-152, sumv-2, unc-73, lgc-56, sumv-1, egl-1, rde-12, mab-3, pgp-3, rde-11, prde-1, parp-1, tbx-9, hif-1, unc-115, rde-10, igdb-2, lin-3, ced-13, cgh-1, mrp-1, elt-2, pgp-11, pri-1,
prp-8, unc-15, elt-6, kri-1, nhr-43, daf-2, pot-2, mys-2, rrf-1, K07C5.2, rme-2, ztf-17, rde-1, pmk-1, skn-1, haf-3, vit-2, pgp-10, let-268, pri-2, rsd-6, daf-15, fkh-9, div-1, snpc-4,
lgc-53, rsr-2, lin-39, dao-5, pha-4, trt-1, daf-16, lin-26, bed-3, pgp-9, cep-1
